Gene set: Transient Ischemic Attack, Anterior Circulation
Species: Homo sapiens
Database: Harmonizome dataset DisGeNET Gene-Disease Associations
Link: https://www.disgenet.org/browser/0/1/0/C1527335
Set type: disease
Association: gene-disease associations curated from genetic association studies
Measurement: genetic association by data aggregation from genome-wide association and other genetic association studies

Genes (10):
HTRA2, BAD, SOD2, SOD1, C3, ILK, NDRG2, CASP9, CYCS, ADORA1
